# TEN

Organism: Homo sapiens
Source: Harmonizome dataset CCLE Cell Line Gene Expression Profiles
Set type: cell line
Association: gene-cell line associations by differential expression of gene across cell lines
Measurement: gene expression by microarray

A immortal human endometrium-derived cell line cell that has the characteristics: So called clear cell carcinoma. Said c-erb2(+), cathepsin D(+), CA125(+). (Cell Line Ontology, CLO_0050884)

High expression (295):
CEP89 GPATCH1 TMEM259 MED16 CFAP47 CALCR NLRP2 WDR18 POLR2E FAAP24 SLC8A1 AFF4 ZNF507 OSBPL11 CDC50A CCNE1 RHPN2 MRPS18B GPX4 HOXA4 BET1 WDR88 RXFP1 DHX16 ZFYVE21
TRHDE GLYR1 PTGER2 TMEM252 ACVR1B C12orf56 CASR VPS25 CPNE8 PDCD5 POP4 PSMB3 MDC1 DNAJB13 PGCKA1 CWC25 SLC5A5 MAP4K3 ASL LPIN2 SDS LOC100505776 DCAF12L1 LOC100129098 LINC00472
URI1 ASRGL1 SPTLC3 ITGB8 FLJ32255 BNIP1 MRPL45 HSPA4 CCL20 FLJ45513 CYREN PSMA3 ANXA4 HOXA-AS3 ABCF1 C8orf34 PLEKHF1 LOC100505650 WNT7A MMP7 CD40 SFTA2 ATP6V0E1 AKAP19 TPK1
VNN3P MYOC FCF1 QPRT HGD TRIM2 SZRD1 DNAI4 ATP11C TCIM SNX2 RMDN3 LASP1 CD34 PIP4K2B SIK3 HOXA5 SOD2 TRDV3 RNF26 SNX5 HOMER1 SACK1D GTSF1L ERP27
PRRG1 TENT4B PET117 CXCL5 FLOT1 THUMPD1 IL17RE PDZK1IP1 SYCE2 KLRF1 HEXIM1 GRAMD1C CCL28 ANKRD27 MTNR1A DEPDC1B GABRP TIGD6 ADCY9 SOX17 RNF144B CISD3 C3 HOXA-AS2 TRAV30
CHORDC1 RIMKLB R3HDM4 TIMD4 GPX3 MPND EFCAB6 SBNO2 MACROD2 LMAN2L FBXO8 NRAD1 SAV1 CNGB1 KAT14 CLDN10 FILIP1 SKAP2 POR CNN2 SPATA31G1 HOXA3 TIMM22 FBXL20 CCDC146
ALDH6A1 MOCS1 CLDN2 CPVL VPS18 STX3 IER3 MED1 DDX52 HNRNPLL CXCL1 CPM HLA-DMB TWSG1 PIGR RBPMS GRB7 HSP90B1 OSGIN2 TUBB IK C19orf44 FOLR3 DRC10 PREX2
PRNT HOXA2 SMO HOXA1 OOEP POLR3F CDK12 MVB12A TPH2 EARS2 RPGRIP1L ARID3A NRM CEP44 CTTNBP2NL DNAL1 SLC2A6 GNGT1 SSB BBS1 HOXA6 CCDC198 HNMT LOC100506860 CAPN13
SMIM5 DDX43 NME5 SLC6A11 NUDT21 PPP1R2C IQCK ITPRID1 RNF19A COQ7 PCGF1 GPR15LG CHST14 AP2A2 MAP4K5 ID4 ITM2B HM13 PDILT DRC12 F2 NUDT19 TRMT112 LOC153684 MRPL22
HKDC1 TAF4 FCAMR GSTCD ANAPC4 LOC100507311 PSPH KCNK15 TDRP PCGF2 RBM23 DCDC2 DPY19L3 SLC51B NECAP2 ANKMY2 XDH AFTPH AQP9 SLC25A15 TMEM37 TFPI2 SPP1 CILP CTTNBP2
HOXA7 MLLT6 STOX1 CDC25C CFAP91 LBP USP53 HMMR RNASET2 CEBPD SPRY1 CLEC4E ZC3H11D PLLP TPCN1 UBE2C LRRC46 SUGT1P3 HECTD1 NFKBIZ NEK11 DDRGK1 RALBP1 RAB11B RNMT
C19orf12 COQ5 PCBD2 SLC7A9 ATAT1 C6orf136 MMP24 EIF4E3 MAB21L3 DPP4 DZANK1 HOOK2 KCNAB1 MNS1 PKHD1 STARD3 DGKB SFXN5 PYY MED6

Low expression (223):
ELF1, UBB, DDB2, CDK5RAP2, EDARADD, FAM53B, PDE6C, RO60, ZNF584, OR8B2, BEGAIN, ZNF501, ZNF766, MIR205, HEXB, CSTL1, GTPBP1, COL25A1, ZNF45, EEIG2, MCRIP2, DENND1A, RP1L1, AGO4, ZHX1,
IL25, RNF20, MS4A4A, ZNF438, CHCHD10, DUSP22, VAMP2, PFKFB4, P2RY1, MRGPRX4, AK3, KPNA3, UTF1, TBC1D4, SLC66A1LP, ZNF436-AS1, NNT, GLE1, RASL10A, LOC286367, MEP1A, FSIP2, MEGF9, NSD1, CBX7,
USF1, LOC285847, GLRX2, LOC284798, CD101, ZFY, ZNF189, USF2, PDK1, CHMP4A, ZNF224, ZNF510, GFOD2, BPHL, FOXR1, CBLN4, GNAZ, TIPRL, LOC100506797, TMEM60, PRR12, FECH, KCNC3, GOLGA1, ZMAT3,
ABL1, DDT, ATP2A1, IRAK4, KLHL20, CYP2E1, ITGB1BP1, LOC93622, SLC16A9, MYPOP, PHF21A, SPECC1L, GGNBP2, RSKR, DQX1, PPM1F, WDR41, ZNF79, VN1R1, APBA1, E4F1, KCNE2, FBXO7, CNP, WFDC13,
APH1B, ENY2, PRR9, HMGN4, POLR3GL, RAPGEF1, ACAP3, METTL26, BHLHE23, KYAT1, PARVG, FAM193A, BMPER, LINC00515, C9orf78, BMX, MTLN, ANKRD54, DTNA, RHOB, IL5RA, SCN9A, RNF38, NUBP2, PSMG4,
SNRNP48, BACH2, SHE, TP53INP2, SIGLEC17P, GTF3A, LRRC37B, LRRTM4, UCHL5, MARCHF10, NR2F1, ANKRD40CL, ZNF81, BTN2A2, SRRD, COX20, UGT1A8, ARL8A, AGO1, CERK, ANKRD19P, NRXN3, PWRN1, NAGS, JAK2,
VAX2, EGFL6, NOS1AP, ZCWPW2, CASP14, CARD18, HPCAL1, TIGD5, AMOT, TMEM107, GAPVD1, UBE2G2, IL10RB, PRKRA, HMGCLL1, ATP23, GRHPR, TRAV25, LDB2, MAPRE2, IRGQ, LOC284600, TMEM64, SCGB1D1, KCTD20,
PRDM9, HAO1, NIPSNAP3A, CDH12, TRPC3, LINC02873, CD27, MRM1, CRYAA, RIMS3, IYD, UMODL1-AS1, CTIF, LOC100506016, ZNF865, ZFP42, KHK, ZBTB43, SNHG9, ZBED11, GALNT16, TMEM268, RUFY3, ACLY, AJAP1,
LSM10, EIF4EBP1, SSBP2, EXD1, EIF1, ATP2B4, ADAM29, VWCE, ARPC5, YPEL1, SPMIP9, CD28, TMEM8B, ZNF226, SPON2, ZNF8, DPP7, EWSAT1, TRIM13, RELL1, SH3GLB1, MIEF1, SV2B
